N-terminal peptidyl-glutamine acetylation
Homo sapiens, Gene Ontology annotations

The acetylation of a glutamine residue in protein to form the N5-methyl-L-glutamine derivative. The occurrence of this modification has not been confirmed. Its annotation in sequence databases is either due to the misidentification of 2-pyrrolidone-5-carboxylic acid, or to inappropriate homolog comparisons when proteolytic modification is more probable.

Identifier: GO:0017192
Parent terms: is a N-terminal protein amino acid acetylation
Aspect: biological process
Evidence codes: IDA direct assay

Genes annotated directly (1):
- NAA20 (N-alpha-acetyltransferase 20, NatB catalytic subunit): involved in, IDA PMID:34230638
